# Hormone refractory prostate cancer

Organism: Homo sapiens
Source: DisGeNET, all sources
Class: Neoplastic Process

Score 0.1 to 0.3 (25):
AKT1, KLK3, AR, BCL2, CLU, CTNNB1, CYP17A1, EGFR, ERG, EZH2, FOLH1, HSP90AA1, IL6, PIK3CA, PIK3CB, PIK3CD, PIK3CG, PLAG1, PROS1, PTEN, TMPRSS2, TP53, AKR1C3, NPEPPS, PSAT1

Score below 0.1, mostly text-mined (658):
PARP1, FOXA1, HSPB1, HSPB2, HSPB3, NR3C1, DNER, MIR221, COL11A2, ERBB2, HSD3B1, MET, STAT3, TNF, VEGFA, VAV3, BRD4, STS, E2F1, EPHB2, ESR1, HSPA4, MAPK1, UBE2C, PYCARD,
HOTAIR, EIF4E, ERBB3, ESR2, GLI2, MMP9, MUC1, MYCN, YBX1, ABCB1, MED1, SKP2, TPT1, UGT2B15, ACKR3, ANXA7, BMP6, CDKN1A, CYP19A1, FKBP4, MTOR, GSTP1, HIF1A, HMOX1, HSPA5,
IL2, LMNA, MYC, PIM1, CCL2, SRC, SRD5A1, TFPI, UGT2B17, MBD2, NCOA2, CAMKK2, CD274, HSD17B7, DHRS11, HSD17B13, MIR146A, MIR23B, CCR2, ABR, AGT, APC, XIAP, ATM, BMI1,
BRCA2, CASP3, CAV1, CDK1, CDK4, CDK7, CHGA, CREB1, CSF1R, DDX5, DNMT1, EDN1, EP300, ESRRA, ACSL3, FOXM1, FOXO3, NR5A2, GAD2, GNRHR, GRN, GRP, HMGB1, HNRNPK, HP,
IFNG, IGF1R, IL4, IL6R, JAK2, KDR, EPCAM, CD46, KMT2A, MST1, CCN3, P2RX5, PA2G4, PRKN, PKM, PLA2G2A, PLK1, PPARG, PTPA, MAPK3, MAPK8, MAP2K7, PTGS2, RPS6KA1, RRAS,
SGK1, SIAH2, SLC22A1, SOX2, SST, STAT5A, AURKA, TGFB1, TGFB1I1, NR2E1, TWIST1, TXN, KDM6A, YWHAZ, H4C9, H4C1, H4C4, H4C6, H4C12, H4C11, H4C3, H4C8, H4C2, H4C5, H4C13,
H4C14, PLA2G10, TRIM24, CFLAR, CDK5R1, CCNE2, TNK2, RNF41, YAP1, HOXB13, SEMA3C, NPRL2, PTGES3, TMED10, SLCO2B1, KDM1A, KDM4B, TBC1D9, SLCO1B3, ZBTB7A, BIRC6, PCGEM1, MUL1, SPRTN, H4C16,
CBLL2, USP12, TMED10P1, MALAT1, MIR100, MIR122, MIR141, MIR148A, MIR21, MIR222, MIR34A, MIR99A, MIR375, H4C15, MIR4638, LOC110013312, H3P17, ABL2, ACP1, ADRA1A, ADRA2B, ADRB2, AGER, AHR, ALB,
ALDH1A1, ANXA1, ANXA6, ANXA13, ATP1B1, ATP7A, AVPR1A, BAX, BBS2, CCND1, BCR, BGLAP, BID, BLMH, BMX, BRCA1, BRS3, BSG, KLF5, CAPN2, CAPN3, CASP8, CAT, RUNX2, CCNA2,
CCNG1, CD44, CDC20, CDH2, CDH11, CDK5, CDK9, CDKN2A, CEBPB, CENPE, CHD1, CHRM3, CHUK, CCR4, COL6A1, MAP3K8, CPT1A, CREBBP, CRP, CSF1, CSF2, CSF3, CSK, CTAG1B, CTLA4,
CTSK, CYP1B1, CYP2B6, CYP3A4, BRINP1, DHX15, TIMM8A, DNAH5, DNM2, DPP4, DPT, DPYD, EDNRA, EGR1, EIF4EBP1, EIF4G1, ELANE, ELK1, ENO2, ENPEP, EPHB6, EPO, EPOR, ERBB4, ERCC1,
ERCC2, ESRRB, ETFA, ETS2, ETV6, FABP5, PTK2B, FGF8, FGFR1, FGFR2, FHL2, FKBP5, FOXO1, FLNA, NR5A1, FUT8, GAK, GATA2, NR6A1, GHSR, GNRH1, GPR17, GPER1, GPR42, GPX2,
GRB10, CXCL1, GRPR, GSK3B, GSR, GSTM3, HADHA, HADHB, HDAC1, HGF, HK2, HLA-A, HLA-DMA, HNRNPA1, HNRNPC, HOXA10, HSD11B2, HSD17B3, HSD17B2, HSD17B4, HSPA1A, HSPA1B, HSPA8, DNAJB1, HTR2B,
HTR4, ID4, IGFBP2, IGFBP3, IGFBP6, IGFBP7, CXCL8, INSR, IRS1, ITGAL, JAK1, KLK2, KPNA2, KRT18, LAMP1, LASP1, LCN2, LDHA, LGALS1, LGALS4, LHCGR, LIF, LIMK2, LOXL2, MAGEA11,
MAOA, MCL1, MEF2A, MEIS2, MID1, MMP7, MMP12, MSMB, MST1R, MT-CO2, MYBL2, NGF, NONO, NOTCH1, NPY, PNP, NRF1, NTS, NR4A2, PAWR, PCBD1, PCDH7, PLCL1, PLD1, PLRG1,
PLXNB1, POLR2A, POU2F1, POU5F1, PPP3CC, PRKAA1, PRKAA2, PRKAB1, PRKAR2B, PRKCD, PSAP, PTK2, PXN, PYCR1, RAB1A, RASGRF1, RB1, OPN1LW, REN, REST, RGS2, RHO, BRD2, ROS1, RPS6KA2,
RPS6KA3, SDC1, MAP2K4, SET, SFPQ, SGCA, ST6GAL1, ST3GAL1, ST3GAL2, SLC2A4, SLPI, SMARCE1, SOAT1, SOS1, SOX9, SP1, SPINK1, SPOCK1, SRD5A2, SREBF1, SRF, SSTR4, STAT5B, STK11, SYP,
HNF1A, TCF7, PRDX2, TFF3, TIMP1, TMPO, NR2C2, TST, SLC35A2, UGT1A, VIM, LAT2, WEE1, WNT5A, WNT7B, WT1, XPO1, XRCC1, ZFX, PTP4A1, BTG2, CXCR4, USP7, DEK, PSCA,
FOSL1, MLRL, NCOA3, SMC1A, SPOP, ULK1, PIR, TNFSF11, STC2, ABCB11, PDE5A, IRS2, BECN1, TNFRSF25, MBTPS1, TNFSF9, ADAM9, TNFRSF11A, HDAC3, PROM1, NR1I2, SLC5A6, CPNE1, WASF1, F2RL3,
SOCS3, PRC1, CLDN10, LATS1, SLC16A4, SLC16A3, SMC3, CCNB2, LPAR2, ARHGEF2, ZBED1, PTTG1, CD163, ABCG2, EIF2AK3, CHST3, PAGE4, GDF15, RBM39, NCOR2, RNF7, GREB1, DLGAP5, RBX1, HNRNPDL,
SRA1, HDAC6, PARP2, ABCC4, CRISP3, AGR2, TACC2, KHDRBS1, CXCR6, POLD3, LILRB1, PPARGC1A, WDR5, PSIP1, COBLL1, LMTK2, KLRK1, ATF6, CDK19, PHF8, KDM6B, PHLPP1, CRTC1, SIRT1, TRAM1,
DDAH2, NUP62, KIF4A, KLK5, ERAL1, INTS6, STEAP1, PABPC1, DNAI1, PDCD4, HPGDS, ATAD2, HEMK2, UBIAD1, RMC1, PCA3, TRAT1, APH1A, MBTPS2, UBR5, MAGEC2, PRRX2, IL23A, MED15, KDM3B,
PTOV1, ANLN, ING3, XAF1, CEP55, SLC47A1, STYK1, CAMK2N1, HES6, PAG1, ASH1L, SLC2A4RG, SPHK2, C1GALT1, PCBP4, NDRG2, GATAD2B, KIDINS220, MAVS, GPR158, CIP2A, PRX, CCAR2, OPRPN, GAS5,
SLC28A3, LRRC4, NCAPG, PDLIM2, NSD1, DUSP26, AHNAK, TRPM8, ULBP3, SRD5A3, RIOX1, LPCAT1, GGNBP2, ELOVL7, SP6, ULBP2, ULBP1, TXNDC5, NUF2, SESN2, SRRM4, CBX2, SCIN, WNT3A, FAM110B,
EGLN3, MYSM1, KLF14, ZBTB46, HECTD2, SESN3, C1orf52, PDIK1L, DAB2IP, ASXL1, DNAJB1P1, HEPACAM, ALKBH3, CTAG1A, STEAP2, YIPF6, PWAR4, DNAAF3, LIN28B, BCAR4, HAGLR, MIRLET7B, MIRLET7C, MIR130B, MIR144,
MIR145, MIR149, MIR150, MIR193A, MIR19A, MIR200A, MIR203A, MIR205, MIR27A, MIR27B, MIR30A, MIR32, MIR320A, MIR345, TARP, MIR361, MIR449A, MIR494, MIR455, HNRNPA1P10, MIR663A, MIR744, MIR1205, MIR1290, CCAT1,
KLRC4-KLRK1, PCAT1, LINC-ROR, PRNCR1, MIR8080, MIR222HG, MTCO2P12, LNC-LBCS

UMLS: C1328504
